Organism: Caenorhabditis elegans
Source: WormEnrichr library GO Biological Process AutoRIF
Set type: genes linked to the term through PubMed papers that mention both

Genes (15):
- mec-4 (Degenerin mec-4)
- ubr-1 (E3 ubiquitin-protein ligase ubr-1)
- ced-3 (Cell death protein 3 subunit p17)
- mep-1 (MOG interacting and ectopic P-granules protein 1)
- eng-1 (mannosyl-glycoprotein endo-beta-N-acetylglucosaminidase)
- csp-1 (Caspase A subunit p16)
- mec-10 (Degenerin mec-10)
- flp-18 (SVPGVLRF-amide 3)
- csp-2 (Putative inactive caspase subunit p14)
- npr-1 (Neuropeptide receptor npr-1)
- csp-3 (Non-catalytic caspase homolog csp-3)
- flp-21 (GLGPRPLRF-amide)
- wdr-46 (WD repeat-containing protein 46)
- lig-4 (DNA ligase IV)
- ced-9 (Apoptosis regulator ced-9)

Set: aspartate family amino acid catabolic process (GO:0009068)
